Organism: Homo sapiens
Source: Harmonizome dataset DisGeNET Gene-Disease Associations
Set type: disease
Association: gene-disease associations curated from genetic association studies
Measurement: genetic association by data aggregation from genome-wide association and other genetic association studies

Genes (10):
MYH7, ACTA2, HLA-A, MYBPC3, TPM1, MYL2, SMUG1, MT-ATP8, ACTC1, ACTB

Gene set: Apical Hypertrophic Cardiomyopathy
Link: https://www.disgenet.org/browser/0/1/0/C4732796
